# cellular response to xenobiotic stimulus

Organism: Aspergillus nidulans FGSC A4
Source: Gene Ontology annotations
Aspect: biological process
Evidence codes: IEP expression pattern; IMP mutant phenotype

Any process that results in a change in state or activity of a cell (in terms of movement, secretion, enzyme production, gene expression, etc.) as a result of a stimulus from a xenobiotic, a compound foreign to the organism exposed to it. It may be synthesized by another organism (like ampicilin) or it can be a synthetic chemical.

Genes annotated directly (1):
- ANIA_04905 (protein gstA): acts upstream of or within, IEP PMID:12039735; IMP PMID:12039735

Further genes annotated to more specific terms (1):
ANIA_06421

Identifier: GO:0071466
Parent terms: is a response to xenobiotic stimulus; is a cellular response to chemical stimulus
Child terms with annotated genes: xenobiotic metabolic process (1)
